# regulation of dopamine receptor signaling pathway

Organism: Sus scrofa
Source: Gene Ontology annotations
Aspect: biological process
Evidence codes: IBA biological aspect of ancestor; IEA electronic annotation

Any process that modulates the frequency, rate or extent of a dopamine receptor signaling pathway activity. A dopamine receptor signaling pathway is the series of molecular signals generated as a consequence of a dopamine receptor binding to one of its physiological ligands.

Genes annotated directly (1):
- LRRK2 (leucine rich repeat kinase 2): involved in, IBA; IEA

Further genes annotated to more specific terms (3):
- VPS35 (VPS35 retromer complex component)
- CAV2 (caveolin 2)
- PRKCA (protein kinase C alpha)

Identifier: GO:0060159
Synonyms: regulation of dopamine receptor signalling pathway
Parent terms: is a regulation of G protein-coupled receptor signaling pathway
Regulates: regulates G protein-coupled dopamine receptor signaling pathway
Child terms with annotated genes: negative regulation of dopamine receptor signaling pathway (1); positive regulation of dopamine receptor signaling pathway (3)
